Kindler syndrome
Homo sapiens, GenCC gene-disease validity submissions

Identifier: MONDO:0008260

Genes (1):
- FERMT1 (FERM domain containing kindlin 1): definitive (autosomal recessive, Ambry Genetics); strong (autosomal recessive, Genomics England PanelApp); strong (autosomal recessive, Labcorp Genetics (formerly Invitae)) PMID:12668616 PMID:14962093; supportive (autosomal recessive, Orphanet) PMID:22466645; 3 more
